GO term: cellular response to cortisol stimulus
Species: Mus musculus
Database: Gene Ontology annotations
Description: Any process that results in a change in state or activity of a cell (in terms of movement, secretion, enzyme production, gene expression, etc.) as a result of a cortisol stimulus. Cortisol is the major natural glucocorticoid synthesized in the zona fasciculata of the adrenal cortex; it affects the metabolism of glucose, protein, and fats and has appreciable mineralocorticoid activity. It also regulates the immune system and affects many other functions.
Identifier: GO:0071387
Synonyms: cellular response to hydrocortisone stimulus
Parent terms: is a response to cortisol; is a cellular response to glucocorticoid stimulus; is a cellular response to alcohol; is a cellular response to ketone
Aspect: biological process
Evidence codes: ISO sequence orthology; ISS sequence or structural similarity

Genes annotated directly (1):
- Klf9 (Kruppel-like transcription factor 9): involved in, ISS; ISO
